ZNF44 (zinc finger protein 44)
Homo sapiens, ChEA3, GTEx co-expression library

Content: the 300 genes whose expression follows the factor's most closely across GTEx samples

Co-expressed genes (300):
ZNF700, ZBTB48, POLG2, FHIP1B, R3HCC1L, PRPF3, CDK3, OGFOD2, LINC00174, ATXN7L1, PAN3, CEP95, WDR33, CDK2AP1, NGRN, TMCO6, ZCCHC8, TSSK3, ZNF763, SETDB1, MDM4, PFDN1, PCBP1-AS1, ANAPC2, DCAF15,
FBXW11, WSB2, MBTD1, DHX16, CCDC61, SF1, LRCH4, LMBR1L, PHKA2, SUPT20H, ZNF839, ZNF707, GPBP1L1, PTPN11, ZNF20, FAM193B, ACTR5, PPP4R3A, MSH5, YJU2B, MTHFSD, TTC31, LMNTD2, TRIM66, CNOT10,
ORC2, AKAP17A, PDZD11, ZNF525, TMUB2, BRMS1L, PHYKPL, C1orf216, MCM9, CCDC174, RAP2A, UBE2V2, SF3A2, MOV10, ZNF274, RTL8C, UNK, BAZ2A, CLK3, FAM76B, RAD9A, SECISBP2, KDM6A, TTL, CNOT3,
DERL2, ATP6V1E1, PPP1R35, GDAP2, POLM, USPL1, METTL25B, TOP3B, PARP10, DIPK1A, CLASRP, XRCC3, SZT2, ZNF345, PHF8, METTL23, ZNF518A, KRI1, MRFAP1, EID2, MAU2, AGAP1, RHEB, DYNLRB1, XAB2,
SETDB2, ZNF789, COPS7A, RRAGA, RTL6, ANKHD1, OSBPL1A, RBM5, HAUS5, POC5, DCTN6, MOCS2, ZNF766, GOLGA1, ARID2, ERCC5, ZNF212, KDM5A, ZNF384, RTN4, UIMC1, PCDH9, NFRKB, UBE2L3, MSL2,
SELENOW, TEPSIN, RNF11, RETREG3, USP15, ZNF433, LRP5L, YWHAG, GDF11, TSR2, RAB6A, TRMT2A, SEMA3F-AS1, CASP2, ZNF853, UPF1, DCLK2, PFN2, TTLL3, POLR2K, ACIN1, TUT1, GOLGA2P5, SUMO3, DUS3L,
MEGF8, GUSB, ZNF335, CDK12, COPS9, RFX1, UVSSA, NADSYN1, TYSND1, ZNF18, RPL32P3, ZNF736, MRRF, CDK13, BRD2, KIFBP, METTL17, TEKTIP1, METTL3, PHF12, SERINC1, HDDC2, PRMT2IP, ZNF563, LEMD2,
GAK, KANSL1, PPP1R3F, GLRB, PROSER3, KDM2A, INO80E, EYA3, PARK7, TMEM260, TAF13, ARMC1, ATP6V1H, PPP2CB, CD99L2, MBD1, MOAP1, HHIPL1, APBB3, BMERB1, EP400P1, MAP1A, PEA15, NSUN7, IRF3,
CYP2R1, SMPD2, PCDHGC3, SRRT, NORAD, NDOR1, VBP1, ZNF646, SNPH, MSTO1, LRRC4C, WDR27, ST7L, EPB41L1, LARP6, NUP85, CEP162, NACC2, B4GAT1, FAM168B, CCDC25, NABP2, C2orf68, TRIM39, ACTR1A,
TTC7B, UBQLN2, ZBTB37, TPPP, NRG3, GTF3C2-AS1, IST1, CWF19L1, NCKAP1, PNN, NDUFB8, ANKMY1, FDX2, ZFR, CHST10, DALRD3, CLK2, LYRM2, FAM168A, ATAD2B, EMC4, PILRB, ZNF564, CEP43, ACYP2,
POLR3H, CDAN1, SLC12A2-DT, HNRNPH1, FMN2, STOML1, ENOPH1, VPS28, NKIRAS1, ARNT2, CADM2, NCAM2, ERMARD, SCAMP1, ZNF782, CLIP2, PRNP, SMG7, C6orf163, PCNX3, BCL2L2, COPS6, ZNF516, DCST2, ZSCAN9,
AGAP5, ZBTB47, TMEM184B, SLC35H1, GIGYF1, DIS3L2, BRAT1, ZNF7, CNRIP1, TMEFF1, CRTC2, BRWD3, TAB3, GRIA3, NIM1K, ACBD6, FUNDC1, GMEB2, DDX39B, LRRC4B, ASB16-AS1, CNTROB, ZMYM6, NRSN2, SAP25
